potassium channel complex
Homo sapiens, Harmonizome dataset COMPARTMENTS Curated Protein Localization Evidence Scores

An ion channel complex through which potassium ions pass. (Gene Ontology, GO_0034705)

Set type: cellular component
Association: protein-cellular component associations by integrating evidence from manual literature curation
Measurement: association by literature curation

Genes (72):
LRRC26, KCNS1, KCNMA1, SNAP25, KCNMB4, KCNMB2, KCNMB3, KCNJ16, KCNIP2, KCNE1, KCNJ5, KCNJ6, KCNJ1, KCNJ2, KCNJ3, KCNE5, KCNJ4, KCNJ8, KCNQ1, KCNQ3, KCNQ2, KCNQ5, KCND3, HCN2, KCNG2,
KCNC4, AKAP9, ABCC9, ABCC8, CNTNAP2, KCNB2, KCNE2, KCNK1, KCNA3, KCNN1, KCNA6, KCNK6, KCNC1, KCNA2, KCNC3, KCNJ11, KCNA5, KCNH2, KCNH1, KCNH4, KCNJ14, KCNA4, KCNA1, KCNN4, KCNU1,
KCNT2, KCNT1, KCNG3, KCNG4, KCND1, KCND2, CNTN2, KCNQ4, KCNA10, KCNG1, KCNIP1, KCNMB1, KCNC2, KCNK2, KCNV1, KCNS3, KCNS2, CNTNAP1, KCNB1, KCNF1, KCNV2, KCNA7
